Relations of Homo sapiens RPL41 in MSigDB transcription factor motif sets, through Pathway Commons

RPL41 has its expression controlled by ATF2; ATF3; CREB1; DBP; E4F1; ETS1; ETS2; FOXN1; GABPA; GABPB2; GTF3A; JUN; LEF1; MAZ; TFCP2; ZBTB14.